microRNA set: GO0019853 l ascorbic acid biosynthetic process
Species: Mus musculus
Database: miEAA, miRWalk GO mature

microRNAs (1):
- mmu-miR-34b-5p
